Gene list: calcified
Species: Homo sapiens
Database: Harmonizome dataset GeneRIF Biological Term Annotations
Set type: biological term
Association: gene-biological term associations from literature-supported statements describing functions of genes
Measurement: association by literature curation

Genes (27):
DCN, CCL2, AOC3, DKK1, CXCL8, NFKB1, BRAF, EPB41L4A-AS1, PTGS2, VCAN, ADIPOQ, LRP5, VKORC1, CXCL9, BGLAP, ENPP1, BGN, TERT, TGM2, CD40, SOST, SPP1, CCL26, CD40LG, AHSG,
TNFAIP6, LPA
